Disease: amyotrophic lateral sclerosis type 23
Species: Drosophila melanogaster
Database: Alliance of Genome Resources disease annotations
Description: An amyotrophic lateral sclerosis that has material basis in heterozygous mutation in the ANXA11 gene on chromosome 10q22.
Identifier: DOID:0080225
Synonyms: ALS23; amyotrophic lateral sclerosis 23
Parent terms: is a amyotrophic lateral sclerosis
Evidence codes: IEA electronic annotation

Associated genes (2):
- AnxB11 (Annexin B11): implicated, CEC (P{TRiP.HMS01775}unspecified) PMID:39301564 | implicated via orthology, IEA based on ANXA11 (Hsa), Anxa11 (Mmu)
- AnxB9 (Annexin B9): implicated via orthology, IEA based on Anxa11 (Mmu)
